# Lpin1

Organism: Mus musculus
Source: miEAA, miRTarBase mature

microRNAs (7):
mmu-miR-129-5p mmu-miR-149-5p mmu-miR-155-5p mmu-miR-15a-5p mmu-miR-1903 mmu-miR-199a-5p mmu-miR-375-3p
